ZNF655 (zinc finger protein 655)
Homo sapiens, ChEA3 tissue library, skin

Content: genes co-expressed with the factor in samples of this tissue

Co-expressed genes (300):
FNTA, SECISBP2, POLR2J3, SYNRG, TRIM66, NAIP, NKTR, NOTCH2NLA, RP11-124L9.2, AC087499.9, KMT2A, TIGD1, SMG1, MDM4, FNBP4, N4BP2L2, RBM39, BIRC6, RP11-493G17.4, USP34, DGKH, TAS2R30, LCORL, SPDYE16, ZNF207,
WASH5P, ZBTB37, SCAND2P, SCAPER, MPV17L, PNISR, RP11-848G14.5, RP11-24B13.2, CENATAC, CFLAR, EPC1, BOD1L1, JAK2, SMAD2, AP000769.1, MON2, PHYKPL, HELB, ERVW-1, MED28, SMG1P3, CHD2, KMT2C, OGT, CCDC125,
ARID1B, POLR2J2, DDX17, SRSF11, RPL32P3, SFT2D2, BTAF1, RSRP1, AGO3, MYSM1, SMG1P1, VPS13C, KCNB1, NF1, ZNF506, HLA-DQA1, RP5-849H19.2, RP5-1041C10.3, TRIM56, DMTF1, APOL4, FAM241A, HERC2P9, SLC2A3P4, WTIP,
ZNF562, ELMO1, ZNF587, B4GALNT2, ZNF621, RBM33, MBD5, TAS2R43, SREK1, PARP15, THADA, PARP8, GHR, LUC7L, TPM3P9, FRYL, NFAT5, CLN5, RGPD5, LUC7L3, UNC80, NFRKB, TTC14, CYB5R5, ZNF300,
STAG3L5P, PCDHA4, MAPKAPK5, ACOT11, AVL9, PDSS1P1, SMG1P5, BAZ2B, DNHD1, C12orf76, PLAC1, COA1, SMG1P7, ZNF780B, RP11-1264N5.1, PFN1P2, BMS1P1, MORC4, SCART1, CYB5R4, WDFY2, STAG3L3, ST8SIA4, TAF1, ASH1L,
MKLN1, ZNF814, STARD9, RP11-403N16.5, ASNSP4, ZNF445, ZSCAN25, EDRF1, AC024560.3, PCSK7, CREBZF, ZNF519, ATP8B3, DMAC2L, TRIM52, KYNU, ZNF670-ZNF695, CCDC144BP, NOP56P3, RBM5, AOPEP, NOPCHAP1, RPS26P21, HEMK1, INTS6,
RP11-673D15.8, ZNF26, ZBED6, ATAD2B, HERC1, YAF2, SCAF11, TSHZ2, CTD-2554C21.2, ZFC3H1, UBN2, RNF115, GADL1, BRWD1, CCDC14, CNKSR3, ZNF776, RP11-252A24.2, PLEKHM1P1, CHD9, ZNF431, UBE2Q2P4Y, UBE2Q2P5Y, CPLANE1, NSUN3,
MED13L, LRCH3, MYORG, PEX26, CEP164P1, RYR2, CRACR2A, KANSL1, PDHA1P1, GPATCH2L, ZNF264, CHST12, TAS2R3, RP11-674I16.1, RC3H1, SLC35E3, RP11-504P24.3, LRRC37A2, PPIP5K2, ZNF37BP, NSUN5P1, ACP6, KLRD1, RBM12B, REL,
SHPRH, ATM, CLK3, AKAP13, SHROOM4, SHISA9, MEGF11, L2HGDH, ZNF75BP, ZNF800, UGGT2, NPIPB4, TRA2B, CYP3A5, KIF28P, RP11-17E4.1, TRAF5, KHDC4, ZNF736, TTC17, ZNF7, ZNF789, ALPK1, LRRC34, DCAF16,
ZNF529, RP11-437B10.1, NR2C2, AL023806.1, RP11-1023L17.1, PCF11, TMEM161B, OGA, TCAF2, NBPF1, AC159540.14, C15orf40, OPHN1, WHAMMP3, NBPF9, RSRC2, VMP1, KIAA1328, ENOSF1, RIC1, WDPCP, ABCA9, VPS13A, LPP, ZNG1A,
CIITA, AP000347.2, TET2, RASGRP1, KDM4C, AC073410.1, HECTD4, FOXJ3, AKAP8P1, FTO, ARHGAP11B, RP11-484L7.2, RP11-9J18.1, SLC60A2, SSH2, FGF13, SLC5A3, ELK4, DNM3, SBF2, OR8B2, DPY19L3, CTD-2269E23.3, RP11-42L13.3, GOLGA2P11,
RP11-335E8.1, OR51A10P, NBPF5P, SFMBT2, MYH4, AHSA2P, LLPHP1, BAGE2, CHD6, OR52D1, OR51M1, POGZ, ZNF8, RP11-275A14.1, MSH5, SH3YL1, ZNF788P, OR8D2, TRUB2, OR8D1, OR51B6, OR51Q1, IGFL4, RP11-601H16.1, MARCHF1
